Organism: Homo sapiens
Source: Enrichr library DepMap CRISPR GeneDependency CellLines 2023
Set type: genes whose CRISPR knockout reduces the fitness of a cancer cell line
Resource: https://depmap.org/

Genes (502):
ABHD11, ABHD17A, ADAM11, ADPRS, ADSS2, AGAP2, AK2, AKT2, ALAS1, ALKBH4, ALX3, ANKRD52, ANP32E, AP1G2, APEH, APOLD1, ARF1, ARHGAP9, ARPP19, ARTN, ATG9A, ATP1B3, ATP23, ATP5MC1, ATP5ME,
ATP5MG, ATP5PO, AUH, B3GNT6, BCAP31, BCDIN3D, BCL9L, BIN1, BNIPL, BRI3, BRMS1, BSN, C17orf58, C1QBP, C1QTNF4, CA5A, CAB39, CACNA1G, CACNB3, CADM4, CARM1, CARS2, CCDC137, CCDC142, CCDC184,
CCDC22, CCDC9, CCNC, CCND3, CD3D, CDC25A, CDC42SE1, CDCA3, CDH24, CDK6, CDK8, CDKAL1, CENPX, CEP131, CEP43, CFAP77, CHD8, CHKA, CHMP4A, CHTF18, CIAO2A, CIMIP1, CIT, CITED4, CKS2,
CLK2, CLUH, CNIH4, COA3, COA5, COA6, COA7, COASY, COQ2, CORO6, COX10, COX11, COX18, COX4I1, COX5B, COX6B1, COX6C, COXFA4, CPNE5, CPOX, CPT2, CRACR2B, CRAMP1, CRYGD, CSK,
CTXN1, CUTA, CWF19L1, CYBA, CYC1, CYP27B1, DARS2, DCAKD, DDX19A, DDX28, DERL2, DHODH, DHRS11, DIDO1, DLST, DNAAF2, DNAJA1, DPY30, DRAP1, DROSHA, DVL1, E2F3, EARS2, ECHDC2, EED,
EGFL7, EHBP1L1, EIF3L, EIF4E2, EIF4EBP2, ELL3, ENDOG, ENPP7, ENSA, EP300, FAAP100, FAF2, FAHD2A, FAM229A, FAM50A, FANCM, FAR2, FASN, FBLIM1, FBXO21, FDX1, FKBP1A, FOXK1, FOXN4, FOXO3,
FPGS, FRG2C, FXYD1, GART, GATA3, GATAD2A, GCH1, GCNT3, GDF11, GIGYF2, GLI1, GLRX5, GNAQ, GNB1, GOLGA6B, GOT2, GPI, GPT, GRSF1, H1-2, H1-4, H2AC21, H2AC25, H2BC17, H3C4,
H3C7, H4C1, H4C7, HAO2, HDAC1, HEMK2, HEXIM1, HID1, HIF1AN, HIGD2A, HMBS, HOMER3, HOXA11, HOXC13, HOXD11, HOXD13, HPD, HSD17B10, IDH3A, IDH3B, IMPDH2, ING1, IPPK, ITGA2B, KCNC1,
KIF18B, KIF22, KISS1, KLHDC8A, KLHL11, KLHL34, KMT2D, KNTC1, KRAS, KRT4, KRTAP10-9, KRTAP12-4, KRTAP4-3, KRTAP5-1, KRTCAP2, KXD1, LCE3A, LDB1, LDLR, LEF1, LENG1, LGALS4, LHX4, LIAS, LIN54,
LRP8, LRRC71, LTB4R, LTF, LUC7L2, MANF, MAP4K4, MATN4, MBD2, MBNL1, MDK, MED10, MED24, MEN1, METTL1, METTL17, METTL23, MEX3A, MGAT1, MGAT2, MIB1, MIB2, MICOS10, MMGT1, MMP17,
MMP23B, MOG, MORN1, MPV17, MPZL1, MRPL1, MRPL12, MRPL14, MRPL15, MRPL18, MRPL20, MRPL24, MRPL28, MRPL44, MRPL48, MRPL50, MRPL58, MRPS18B, MRPS25, MRPS26, MRPS28, MRPS30, MRPS35, MRPS6, MRPS9,
MSH3, MT1HL1, MT2A, MTA2, MTG1, MTIF2, MTMR4, MTRF1L, MTRFR, MXRA7, MYB, MYBL2, MYBPHL, MYCBPAP, MYLK2, MYO18A, MYRF, MZF1, MZT2A, NACC1, NAMPT, NCOA4, NDUFA6, NDUFA8, NDUFAF3,
NDUFB11, NDUFB4, NDUFB6, NDUFC1, NDUFS2, NFATC3, NFKBIE, NIPBL, NISCH, NMNAT1, NOA1, NOTCH1, NOTUM, NPB, NRBF2, NSMCE1, NUDT16L1, NWD1, OAZ1, OR4K1, OS9, OTX1, P3H1, PC, PCDHGC3,
PCNT, PCNX3, PDCD6IP, PDCL, PDS5A, PDSS1, PEDS1, PET117, PGAM5, PGP, PHF12, PIGH, PIGS, PIK3R4, PIM3, PLEKHM1, POGZ, POLE3, POLG, POLG2, POLR2M, POT1, PPOX, PRMT2, PROB1,
PROCA1, PRPF40B, PSMF1, PSTK, PTCH2, PTDSS1, PTGES2, PTPRT, PTTG1, PYM1, PYURF, RAB13, RABIF, RANBP1, RAPGEF1, RARS2, RASIP1, RBM12, RBSN, RCC1L, RCVRN, REM1, RETSAT, RFWD3, RHOH,
RHPN1, RICTOR, RILP, RNASEH2C, RPP25L, RPUSD3, RPUSD4, RRAGA, RRP36, RSAD1, RUNX1, SAMD4B, SATB1, SCARF1, SCG5, SCO2, SCRN2, SCUBE3, SDHB, SEPSECS, SERF2, SERINC4, SETD2, SETDB1, SFTPB,
SH3BP5L, SINHCAF, SIT1, SLC25A1, SLC25A10, SLC25A22, SLC25A38, SLC25A42, SLC25A51, SLC26A1, SLC26A6, SLC29A2, SLC33A2, SLC38A2, SLC39A4, SLC4A5, SLC7A1, SMARCA4, SMARCC1, SMG8, SMIM7, SOCS4, SPAG5, SPIRE2, SPPL2C,
SRRM2, SRSF5, STAB1, STAMBP, STARD9, STH, STMN1, STRC, STRN3, STT3B, SUCLG1, SUOX, SUZ12, TACC3, TADA2A, TAF5L, TAFAZZIN, TAS2R10, TBC1D10C, TCERG1, TCF12, TEDC2, TEN1, TENT4B, TEPSIN,
TGM1, TIMM8A, TIPRL, TKT, TLCD1, TLN2, TMEM127, TMEM150A, TMEM185A, TMEM216, TMEM41B, TMX2, TRIM9, TROAP, TWF2, TWNK, TXNL1, UBE2F, UBE2G2, UBE2O, UBIAD1, UCN, UGP2, UMPS, UNC50,
UNC5CL, UQCC1, USF1, USP32, USP6, VMA21, VMAC, VOPP1, VPS29, VPS4A, VTI1B, VWCE, WARS2, WASHC3, YJEFN3, ZC3H13, ZDHHC17, ZEB1, ZFAND5, ZFC3H1, ZNF273, ZNF446, ZNF593, ZNF628, ZNF629,
ZNF684, ZZZ3

Set: JURKAT
